histone H3T3 kinase activity
Gallus gallus, Gene Ontology annotations

Catalysis of the reaction: histone H3-threonine (position 3) + ATP = histone H3-phosphothreonine (position 3) + ADP. This reaction is the addition of a phosphate group to the threonine residue at position 3 of histone H3.

Identifier: GO:0072354
Synonyms: histone H3-T3 kinase activity; histone kinase activity (H3-T3 specific); histone threonine kinase activity (H3-T3 specific); histone-threonine kinase activity (H3-T3 specific)
Parent terms: is a protein serine/threonine kinase activity; is a histone H3 kinase activity
Aspect: molecular function
Evidence codes: IBA biological aspect of ancestor; IEA electronic annotation

Genes annotated directly (2):
- VRK1 (VRK serine/threonine kinase 1): enables, IEA
- GSG2 (germ cell associated 2, haspin): enables, IBA; IEA
